# Fanconi anemia complementation group N

Organism: Mus musculus
Source: Alliance of Genome Resources disease annotations
Evidence codes: IEA electronic annotation

A Fanconi anemia that has material basis in compound heterozygous mutation in the PALB2 gene on chromosome 16p12.

Associated genes (1):
- Palb2 (partner and localizer of BRCA2): implicated via orthology, IEA based on PALB2 (Hsa)

Identifier: DOID:0111094
Synonyms: FANCN
Parent terms: is a monogenic disease; is a Fanconi anemia
